Set: Specialist Antigen Presenting Cell Undefined Human
Species: Homo sapiens
Database: Enrichr library CellMarker 2024
Set type: marker genes of a cell type
Resource: http://bio-bigdata.hrbmu.edu.cn/CellMarker/

Genes (38):
- CD83 (CD83 molecule)
- CD33 (CD33 molecule)
- CD80 (CD80 molecule)
- FCER2 (Fc epsilon receptor II)
- CLEC4C (C-type lectin domain family 4 member C)
- CXCR3 (C-X-C motif chemokine receptor 3)
- IL7R (interleukin 7 receptor)
- SIGLEC1 (sialic acid binding Ig like lectin 1)
- CD81 (CD81 molecule)
- MRC1 (mannose receptor C-type 1)
- CDH1 (cadherin 1)
- CD207 (CD207 molecule)
- CCR6 (C-C motif chemokine receptor 6)
- IL3RA (interleukin 3 receptor subunit alpha)
- CR2 (complement C3d receptor 2)
- TLR7 (toll like receptor 7)
- VCAM1 (vascular cell adhesion molecule 1)
- THBD (thrombomodulin)
- ITGAE (integrin subunit alpha E)
- CD86 (CD86 molecule)
- CD48 (CD48 molecule)
- CD34 (CD34 molecule)
- CD40 (CD40 molecule)
- LY75 (lymphocyte antigen 75)
- LILRA4 (leukocyte immunoglobulin like receptor A4)
- TLR9 (toll like receptor 9)
- CD5 (CD5 molecule)
- KIT (KIT proto-oncogene, receptor tyrosine kinase)
- CD209 (CD209 molecule)
- CSF1R (colony stimulating factor 1 receptor)
- ENTPD1 (ectonucleoside triphosphate diphosphohydrolase 1)
- TLR2 (toll like receptor 2)
- CD38 (CD38 molecule)
- CD68 (CD68 molecule)
- MME (membrane metalloendopeptidase)
- NELL1 (neural EGFL like 1)
- SLAMF7 (SLAM family member 7)
- NT5E (5'-nucleotidase ecto)
